Relations of Homo sapiens REEP1 in curated interaction databases, through Pathway Commons

REEP1 interacts with CAV2 (BioGRID) [PMID 33961781]; CAV3 (IntAct/BioGRID) [PMID 28514442, 33961781]; CAVIN3 (BioGRID) [PMID 33961781]; CLDN10 (IntAct/BioGRID) [PMID 32296183]; CSRP1 (IntAct/BioGRID) [PMID 32296183]; CUL4B (BioGRID) [PMID 30945288]; DAZAP2 (BioGRID) [PMID 33961781]; ELAVL1 (BioGRID) [PMID 19322201]; ENDOD1 (BioGRID) [PMID 33961781]; KCNA10 (IntAct/BioGRID) [PMID 28514442, 33961781]; LYPD3 (IntAct/BioGRID) [PMID 28514442, 33961781]; MAPT (IntAct) [PMID 35063084]; NCAM1 (IntAct/BioGRID) [PMID 28514442, 33961781]; PCDH7 (BioGRID) [PMID 36762613]; PLSCR1 (IntAct/BioGRID) [PMID 28514442, 33961781]; REEP2 (IntAct/BioGRID) [PMID 28514442, 33961781]; REEP3 (BioGRID) [PMID 33961781]; REEP4 (IntAct/BioGRID) [PMID 28514442, 33961781]; REEP5 (BioGRID) [PMID 33961781]; STX7 (IntAct/BioGRID) [PMID 32296183]; SWSAP1 (BioGRID) [PMID 33961781]; TMEM100 (IntAct/BioGRID) [PMID 32296183]; TMEM42 (IntAct/BioGRID) [PMID 32296183]; TMEM97 (IntAct/BioGRID) [PMID 32296183]; UNC93B1 (IntAct/BioGRID) [PMID 32296183].
REEP1 interacts with YWHAE (BioGRID) [PMID 17979178, 33961781]; YWHAG (IntAct/BioGRID) [PMID 28514442, 33961781]; YWHAH (IntAct) [PMID 17979178]; YWHAZ (IntAct/BioGRID) [PMID 28514442]; ZFYVE27 (IntAct) [PMID 23969831].
REEP1 is in a complex with ATL1 (CORUM) [PMID 20200447]; ATL2 (CORUM) [PMID 20200447]; ATL3 (CORUM) [PMID 20200447]; SPAST (CORUM) [PMID 20200447]; ZFYVE27 (CORUM) [PMID 24668814].